domaindependent
Homo sapiens, Harmonizome dataset GeneRIF Biological Term Annotations

Set type: biological term
Association: gene-biological term associations from literature-supported statements describing functions of genes
Measurement: association by literature curation

Genes (35):
- ARL13B (ARF like GTPase 13B)
- AURKB (aurora kinase B)
- BAX (BCL2 associated X, apoptosis regulator)
- BCAR3 (BCAR3 adaptor protein, NSP family member)
- CDK8 (cyclin dependent kinase 8)
- DHX15 (DEAH-box helicase 15)
- DLC1 (DLC1 Rho GTPase activating protein)
- EGFR (epidermal growth factor receptor)
- F8 (coagulation factor VIII)
- F8A1 (coagulation factor VIII associated 1)
- FCGR2A (Fc gamma receptor IIa)
- GBF1 (golgi brefeldin A resistant guanine nucleotide exchange factor 1)
- GET3 (guided entry of tail-anchored proteins factor 3, ATPase)
- ITGA2B (integrin subunit alpha 2b)
- ITGB3 (integrin subunit beta 3)
- KCNA3 (potassium voltage-gated channel subfamily A member 3)
- KLF4 (KLF transcription factor 4)
- MEIS2 (Meis homeobox 2)
- PBX1 (PBX homeobox 1)
- PLAU (plasminogen activator, urokinase)
- PLK1 (polo like kinase 1)
- PML (PML nuclear body scaffold)
- RBL2 (RB transcriptional corepressor like 2)
- RBM5 (RNA binding motif protein 5)
- RIOX1 (ribosomal oxygenase 1)
- RNF31 (ring finger protein 31)
- RNF4 (ring finger protein 4)
- SP7 (Sp7 transcription factor)
- SUMO1 (small ubiquitin like modifier 1)
- TIMP3 (TIMP metallopeptidase inhibitor 3)
- TNS2 (tensin 2)
- TP53 (tumor protein p53)
- TRIM37 (tripartite motif containing 37)
- TRIM62 (tripartite motif containing 62)
- TTK (TTK protein kinase)
